Relations of Homo sapiens PAG1 in curated interaction databases, through Pathway Commons

PAG1 interacts with ABL1 (BioGRID/HPRD) [PMID 9334312]; ACBD7 (IntAct/BioGRID) [PMID 28514442, 33961781]; ACP3 (BioGRID) [PMID 33961781]; AGO2 (BioGRID) [PMID 32414810]; C1QL4 (IntAct/BioGRID) [PMID 28514442]; CAV1 (BioGRID) [PMID 34079125]; CCR1 (IntAct/BioGRID) [PMID 26186194, 28514442, 33961781]; CDH1 (BioGRID) [PMID 25468996]; CERS2 (BioGRID) [PMID 33961781]; CFTR (IntAct) [PMID 36012204]; CLPB (IntAct/BioGRID) [PMID 28514442, 33961781]; CRK (IntAct) [PMID 18070987]; CSK (IntAct/BioGRID/HPRD) [PMID 10790433, 12665526, 18070987, 21746865, 28514442, 31125786 and 3 more]; CYP2S1 (IntAct/BioGRID) [PMID 28514442, 33961781]; DIXDC1 (BioGRID) [PMID 33961781]; DUSP22 (IntAct/BioGRID) [PMID 28514442]; EEF1A2 (BioGRID) [PMID 33961781]; EFNB2 (BioGRID) [PMID 21746865]; EGFR (IntAct) [PMID 23866081]; FANCA (IntAct) [PMID 31585087]; FKBP11 (IntAct/BioGRID) [PMID 28514442]; FRK (BioGRID) [PMID 36736316]; FYN (IntAct/BioGRID/HPRD) [PMID 10790433, 18056706, 23866081]; GFAP (BioGRID) [PMID 33961781]; GJB7 (IntAct/BioGRID) [PMID 28514442, 33961781].
PAG1 interacts with GLS2 (HPRD) [PMID 11163757]; GPR141 (IntAct/BioGRID) [PMID 28514442]; GRB2 (BioGRID/HPRD) [PMID 10790433]; GSTK1 (IntAct/BioGRID) [PMID 28514442]; HOXB5 (IntAct/BioGRID) [PMID 26186194, 28514442, 33961781]; HSPD1 (IntAct) [PMID 31585087]; HTRA2 (HPRD) [PMID 16413409]; KCNK3 (IntAct) [PMID 36012204]; KRAS (IntAct/BioGRID) [PMID 30194290, 34079125]; LCK (IntAct/BioGRID/HPRD) [PMID 10790433, 18070987]; LCP2 (BioGRID/HPRD) [PMID 10790433]; LIFR (IntAct) [PMID 31585087]; LYN (IntAct/BioGRID/HPRD) [PMID 10790433, 18070987, 23866081, 34079125]; MARCKS (BioGRID) [PMID 34079125]; MED21 (IntAct/BioGRID) [PMID 28514442]; MTUS2 (IntAct/BioGRID) [PMID 28514442]; NCSTN (IntAct/BioGRID) [PMID 28514442]; NHERF1 (IntAct/BioGRID/HPRD) [PMID 11684085, 33961781]; NRAS (IntAct/BioGRID) [PMID 30194290]; NTRK3 (IntAct/BioGRID) [PMID 28514442]; PCDHGC3 (IntAct/BioGRID) [PMID 28514442, 33961781]; PCK2 (IntAct/BioGRID) [PMID 28514442]; PMS1 (IntAct/BioGRID) [PMID 28514442]; PRKCB (IntAct) [PMID 23866081]; PTPN11 (HPRD) [PMID 10790433].
PAG1 interacts with PTPN6 (BioGRID/HPRD) [PMID 10790433]; RAB35 (BioGRID) [PMID 34079125]; RABIF (BioGRID) [PMID 33961781]; RACK1 (IntAct) [PMID 23866081]; RASA1 (HPRD) [PMID 10790433]; RHOB (BioGRID) [PMID 34079125]; RHOF (BioGRID) [PMID 31871319]; RPS27 (IntAct/BioGRID) [PMID 28514442, 33961781]; RYBP (IntAct) [PMID 34316702]; S1PR2 (IntAct/BioGRID) [PMID 28514442]; SERHL2 (IntAct/BioGRID) [PMID 28514442]; SHC1 (BioGRID/HPRD) [PMID 10790433]; SLC25A41 (IntAct/BioGRID) [PMID 26186194, 28514442, 33961781]; SRC (IntAct/BioGRID) [PMID 18070987, 21746865]; STAT3 (IntAct) [PMID 18070987]; SYK (BioGRID/HPRD) [PMID 10790433]; TAS2R19 (BioGRID) [PMID 33961781]; TIGD5 (IntAct/BioGRID) [PMID 28514442]; TMEM185A (IntAct/BioGRID) [PMID 26186194, 28514442]; VAV1 (BioGRID/HPRD) [PMID 10790433]; ZAP70 (BioGRID/HPRD) [PMID 10790433]; ZNF517 (IntAct/BioGRID) [PMID 28514442].
PAG1 is in a complex with BRD7 (CORUM) [PMID 21447565]; PHF10 (CORUM) [PMID 21447565]; PRMT5 (CORUM) [PMID 21447565]; SMARCA2 (CORUM) [PMID 21447565]; SMARCA4 (CORUM) [PMID 21447565]; SMARCE1 (CORUM) [PMID 21447565].